# ANKYLOSING SPONDYLITIS

Organism: Homo sapiens
Source: Enrichr library GWAS Catalog 2025
Set type: genes mapped to variants associated with a trait
Resource: https://www.ebi.ac.uk/gwas

Genes (57):
SULT1A1 ANKRD30B HLA-C GBA3 UBE2L3 NPEPPS PCSK5 GPR37 AMPH CARD9 UBE2E3 IL12B IL27 IL1R2 MEFV HAPLN1 LTBR TBX21 ERAP2 IL7R FCGR2A RUNX3 MYOM2 KIF21B ADAM28
ERAP1 GPR25 SH2B3 TBKBP1 PSMG1 ICOSLG PTTG1IP NKX2-3 TYK2 TNFRSF1A HLA-B ANTXR2 HS3ST1 CHSY1 IL1R1 PTGER4 EOMES HHAT RASSF8 ZMIZ1 IL23R FAS NOS2 USP8 B3GNT2
BACH2 LNPEP ANO6 EDIL3 IL6R GPR35 GPR65
